ZNF304 (Homo sapiens): relations recorded in curated interaction databases

ZNF304 interacts with HNF4A (BIND) [PMID 14988562]; MAP1LC3A (IntAct/BioGRID) [PMID 35044719]; RNF123 (BioGRID) [PMID 29676528]; TAF1 (BIND) [PMID 12808131]; TRIM28 (BioGRID) [PMID 32956422]; USP28 (BioGRID) [PMID 24623306]; VIRMA (BioGRID) [PMID 29507755].
ZNF304 is in a complex with DNMT1 (CORUM) [PMID 24623306]; SETDB1 (CORUM) [PMID 24623306]; TRIM28 (CORUM) [PMID 24623306].